Organism: Drosophila melanogaster
Source: FlyBase gene groups

Members (4):
- fwd (four wheel drive)
- Pi4KIIIalpha (Phosphatidylinositol 4-kinase III alpha)
- PIP4K (Phosphatidylinositol 5-phosphate 4-kinase)
- Pi4KIIalpha (Phosphatidylinositol 4-kinase II alpha)

Gene group: Phosphatidylinositol 4 kinases (PI-4K)
Identifier: FBgg0001277
Parent terms: subgroup of Phosphatidylinositol kinases (PI-K)
